Cell type: T cell, Bone marrow, B-Acute Lymphoblastic Leukemia
Species: Mus musculus
Database: CellMarker 2.0
Cell Ontology: CL:0000084
Papers: Extensive Remodeling of the Immune Microenvironment in B-cell Acute Lymphoblastic Leukemia. Cancer cell 2020 (PMID 32470390)
Tissue: Bone marrow
Condition: B-Acute Lymphoblastic Leukemia

Marker genes (5):
- Bcl11b (B cell leukemia/lymphoma 11B): experiment (PMID 32470390)
- Cd28 (CD28 antigen): experiment (PMID 32470390)
- Cd3d (CD3 antigen, delta polypeptide): experiment (PMID 32470390)
- Cd3g (CD3 antigen, gamma polypeptide): experiment (PMID 32470390)
- Lat (linker for activation of T cells): experiment (PMID 32470390)
